Gene list: GOBP_PROTEIN_DEMANNOSYLATION
Species: Homo sapiens
Database: MSigDB 2026.2.Hs, GO biological process
Description: protein demannosylation
Exact source: GO:0036507

Members (15):
- RNF103 (ring finger protein 103)
- EDEM2 (ER degradation enhancing alpha-mannosidase like protein 2)
- EDEM1 (ER degradation enhancing alpha-mannosidase like protein 1)
- MAN1A1 (mannosidase alpha class 1A member 1)
- MAN1B1 (mannosidase alpha class 1B member 1)
- SYVN1 (synoviolin 1)
- RNF139 (ring finger protein 139)
- RNF185 (ring finger protein 185)
- TRIM13 (tripartite motif containing 13)
- UGGT1 (UDP-glucose glycoprotein glucosyltransferase 1)
- UGGT2 (UDP-glucose glycoprotein glucosyltransferase 2)
- EDEM3 (ER degradation enhancing alpha-mannosidase like protein 3)
- AMFR (autocrine motility factor receptor)
- RNF5 (ring finger protein 5)
- MARCHF6 (membrane associated ring-CH-type finger 6)
